# ZNF829 (zinc finger protein 829)

Organism: Homo sapiens
Source: ChEA3, ARCHS4 co-expression library
Content: the 300 genes whose expression follows the factor's most closely across public RNA-seq samples

Co-expressed genes (300):
CA5A, FAM221A, ZBTB8B, ZNF793, ZNF713, NPFFR1, TSLIG3C, ZNF556, TCF23, CCDC122, KIR3DX1, AP4S1, ZNF891, ZNF850, ZBTB8A, TRIM73, ZNF774, HCAR1, PKD1L2, TLCD2, WTIP, MCF2L2, ZNF665, ZNF506, SLC35E3,
MPV17L, OLA1P3, RPS6KA5, TMEM266, TMEM212, NMNAT1, MORN3, PCDHB1, OR7D2, PCDHA4, ACBD7, ZNF26, GTF2IRD2, HTN1, CCDC30, CYSLTR1, BCAS4, GEMIN6, SLC9A4, LRRC57, ZNF431, C5AR2, HERC2P8, HERC2P5, MRPS17P1,
ZNF716, IZUMO2, ASB3, ZNF674, ZNF554, RILPL1, PPP5D1P, WDPCP, ADAMTSL3, CFAP69, ZNF383, CATSPERG, TRIM72, USHBP1, FAM228B, MGAT4C, ZNF8, SPATA6L, SHISA9, ATP1A4, TCEANC2, ZNF382, P2RX5-TAX1BP3, KIF6, RBM22P2,
ORC4, SCLY, PLA2G4C, HNRNPA1P54, TMEM192, ATXN7L3, FOXL2NB, ADGRD2, POLN, HYKK, GABPB2, RNFT2, CNKSR3, FAM227A, ZNF70, ACOT11, TMEM105, GANAB, ODF2L, NUGGC, ZNF320, PSPN, TCAF2, PDZD7, CNR2,
PGBD4, SPIRE2, MOGAT3, SLC25A16, TMEM213, XPNPEP3, SLC26A8, HELB, INTU, ISY1-RAB43, U2AF2, ZNF785, RHBG, PDE4C, HINFP, CFAP74, OPA3, PCDHA9, CYP27C1, XKR9, KCNV1, CFAP92, FRK, ZNF445, PCDHGA6,
ZNF568, METTL21A, CCNB3P1, KCTD19, LHFPL5, APH1A, SLC36A2, TMEM68, TOGARAM2, FER1L5, SH2D3A, GALR1, ZBTB3, FSIP2, INO80C, ABHD1, RPAP2, TSPAN10, LRRC36, ASPA, GTF2IP7, AGO3, LRRC74B, STPG1, MOGS,
MTO1, SLC14A2, DMAC2L, EFCAB12, MAS1, SZRD1, PRR19, PTGES3L, NUCB1, PDCD6IPP2, PDE11A, SLC27A5, MYLK3, MIPOL1, MANSC1, TRAF7, MINK1, NFE2L1, ZNF101, UPF1, NOP9, F2RL3, ASTN2, WFDC1, LINC02210,
METTL2B, GRAMD4P3, GPR137C, POU5F2, PAAF1, REXO1L1P, SPINK9, ZNF557, GLB1L3, ZNF99, CCDC125, CLN5, MTFMT, ZNF273, ABCA9, CEACAM22P, ZNF519, KCNG4, DAND5, CCDC169, DLEU1, ZNF37BP, ZNF726, RDH13, AMD1P4,
CYB5R5, RPS6P20, DAPK2, NSRP1, MTND4P30, PXMP4, LRRC59, RAB35, OPRD1, OR7E94P, SFXN2, DMC1, CHAF1B, ZBTB25, CA5B, ZNF527, GYG2P1, MARVELD3, LRRD1, BLTP2, ZNF471, FBXO48, GNRHR2, ARF3, CCDC150,
SLC52A1, TPH2, SLFN12L, ZNF843, USP5, IDO2, INPPL1, PCBD2, P4HB, UBXN2A, ZDHHC24, IFT22, HDGF, ZNF396, ZNF562, KCNE4, ELOCP33, TERB1, OLA1P2, CLN3, LYRM7, C2CD3, PTGR2, ZNF490, ZNF385C,
PRPF19, GPR82, ZSCAN30, TAOK2, ZDHHC15, SDF4, SPC25, WDR1, ASB18, SLC25A45, NXNL2, GNB1, TTC7B, NACC1, RAD51D, PCDHGA8, SEC61A1, MPLKIP, FLII, ZNF670-ZNF695, MEIOC, SCAND2P, CFAP221, TFAP4, GK5,
PLEKHD1, NMTRS-TGA3-1, IGHD1-1, IGHD1-14, IGHD1-20, IGHD1-26, IGHD1-7, IGHD1OR15-1A, IGHD1OR15-1B, IGHD2-21, IGHD4-11, IGHD4-17, IGHD4-23, IGHD4-4, IGHD4OR15-4A, IGHD4OR15-4B, IGHD5-12, IGHD5-18, IGHD5-24, IGHD5-5, IGHD5OR15-5A, IGHD5OR15-5B, IGHD6-13, IGHD6-19, IGHD6-25
